bag3
Homo sapiens, Harmonizome dataset GeneRIF Biological Term Annotations

BCL2-associated athanogene 3. BAG proteins compete with Hip for binding to the Hsc70/Hsp70 ATPase domain and promote substrate release. All the BAG proteins have an approximately 45-amino acid BAG domain near the C terminus but differ markedly in their N-terminal regions. The protein encoded by this gene contains a WW domain in the N-terminal region and a BAG domain in the C-terminal region. The BAG domains of BAG1, BAG2, and BAG3 interact specifically with the Hsc70 ATPase domain in vitro and in mammalian cells. All 3 proteins bind with high affinity to the ATPase domain of Hsc70 and inhibit its chaperone activity in a Hip-repressible manner. [provided by RefSeq, Jul 2008] (NCBI Entrez Gene Database, 9531)

Set type: biological term
Association: gene-biological term associations from literature-supported statements describing functions of genes
Measurement: association by literature curation

Genes (32):
BAG1, BAG2, BAG3, BCL2, BCL2L1, BRAF, BTK, CASP3, CAVIN1, CHUK, CRYAB, EGR1, ESR1, HIF1A, HSF1, HSPA1A, HSPA5, HSPA8, HSPB6, HSPB8, HSPH1, IKBKG, JUND, MATR3, MMP2,
NFKB1, PRKCD, PRKX, RAPGEF6, RELA, TCAP, ZEB1
